Organism: Mus musculus
Source: miEAA, miRTarBase mature

microRNAs (1):
- mmu-miR-24-3p

microRNA set: Oxt
